microRNA set: female pronucleus (GO:0001939)
Species: Mus musculus
Database: miEAA, GO Annotations indirect mature

microRNAs (43):
- mmu-miR-10a-5p
- mmu-miR-10b-5p
- mmu-miR-1195
- mmu-miR-1199-5p
- mmu-miR-124-3p
- mmu-miR-125b-2-3p
- mmu-miR-139-5p
- mmu-miR-148a-3p
- mmu-miR-148b-3p
- mmu-miR-149-5p
- mmu-miR-152-3p
- mmu-miR-1839-5p
- mmu-miR-1960
- mmu-miR-1b-5p
- mmu-miR-201-5p
- mmu-miR-24-3p
- mmu-miR-297b-3p
- mmu-miR-298-5p
- mmu-miR-3082-5p
- mmu-miR-3089-5p
- mmu-miR-339-5p
- mmu-miR-340-5p
- mmu-miR-466a-3p
- mmu-miR-466b-3p
- mmu-miR-466c-3p
- mmu-miR-466d-3p
- mmu-miR-466d-5p
- mmu-miR-466e-3p
- mmu-miR-466i-5p
- mmu-miR-466k
- mmu-miR-466l-3p
- mmu-miR-466l-5p
- mmu-miR-466m-3p
- mmu-miR-466n-3p
- mmu-miR-466o-3p
- mmu-miR-466p-3p
- mmu-miR-467g
- mmu-miR-5135
- mmu-miR-665-3p
- mmu-miR-669m-3p
- mmu-miR-709
- mmu-miR-759
- mmu-miR-804
